Organism: Homo sapiens
Source: Probes & Drugs

Targets (6):
- ADRA1D (adrenoceptor alpha 1D): biochemical pActivity 6.33
- ADRA2C (adrenoceptor alpha 2C): biochemical pActivity 8.92
- ADRA2A (adrenoceptor alpha 2A): biochemical pActivity 8.92
- ADRA2B (adrenoceptor alpha 2B): biochemical pActivity 8.92
- ADRA1B (adrenoceptor alpha 1B): biochemical pActivity 6.33
- ADRA1A (adrenoceptor alpha 1A): biochemical pActivity 6.33

Compound: AGN 193080
